# mitotic spindle

Organism: Saccharomyces cerevisiae S288C
Source: Gene Ontology annotations
Aspect: cellular component
Evidence codes: IBA biological aspect of ancestor; IDA direct assay; IEA electronic annotation; NAS non-traceable author statement

A spindle that forms as part of mitosis. Mitotic and meiotic spindles contain distinctive complements of proteins associated with microtubules.

Genes annotated directly (18):
- ASE1 (Ase1p): located in, IDA PMID:7559759
- ASK1 (Ask1p): located in, NAS PMID:11149931; IEA
- BIM1 (microtubule-binding protein BIM1): located in, IDA PMID:10352017; IEA
- DAD1 (Dad1p): located in, NAS PMID:11149931; IEA
- DAD2 (Dad2p): located in, NAS PMID:11149931; IEA
- DAD3 (Dad3p): located in, NAS PMID:11149931; IEA
- DAD4 (Dad4p): located in, NAS PMID:11149931; IEA
- DAM1 (Dam1p): located in, NAS PMID:11149931; IEA
- DUO1 (Duo1p): located in, NAS PMID:11149931; IEA
- FIN1 (Fin1p): located in, IDA PMID:11929974; IDA PMID:17173039
- HSK3 (Hsk3p): located in, NAS PMID:11149931
- SHE1 (She1p): is active in, IDA PMID:17634282 | located in, IDA PMID:17634282
- SLI15 (Sli15p): part of, IDA PMID:24558497
- SPC19 (Spc19p): located in, NAS PMID:11149931
- SPC34 (Spc34p): located in, NAS PMID:11149931
- STU1 (Stu1p): is active in, IBA | located in, IDA (existence overlaps mitotic metaphase) PMID:19952112; IDA PMID:7806575
- YKL222C (uncharacterized protein): located in, IDA PMID:21777356
- YKR041W (uncharacterized protein): located in, IDA PMID:21777356

Genes annotated directly: is active in, IBA (6):
- CSM1 (Csm1p)
- ESP1 (separase)
- KIP1 (Kip1p)
- CIN8 (kinesin motor protein CIN8)
- CDC14 (phosphoprotein phosphatase CDC14)
- MAD1 (coiled-coil domain-containing protein MAD1)

Complexes and other annotated entities (2):
- Chromosomal passenger complex: located in, IDA PMID:19158380
- DASH complex: located in, NAS PMID:11149931

Further genes annotated to more specific terms (2):
KIP3, SPC72

Identifier: GO:0072686
Parent terms: is a spindle
Child terms with annotated genes: mitotic spindle astral microtubule (2); mitotic spindle midzone (5); mitotic spindle microtubule (2)
